Gene list: negative regulation of blood pressure
Species: Homo sapiens
Database: Harmonizome dataset GO Biological Process Annotations 2023
Description: Any process in which the force of blood traveling through the circulatory system is decreased. (Gene Ontology, GO_0045776)
Link: http://amigo.geneontology.org/amigo/term/GO_0045776
Set type: biological process
Association: gene-biological process associations from curated gene annotations
Measurement: association by literature curation

Genes (15):
FFAR3, NOS1, DRD2, DRD3, NOS2, RNLS, ADIPOQ, NPPA, PRCP, NOS3, SCPEP1, APLN, GPR37L1, NPPB, BMPR2
